GO term: positive regulation of circadian sleep/wake cycle, wakefulness
Species: Sus scrofa
Database: Gene Ontology annotations
Description: Any process that increases the frequency, or extent of the wakeful phase of the circadian sleep/wake cycle. The wakeful phase is the part of the circadian sleep/wake cycle where the organism is not asleep.
Identifier: GO:0010841
Parent terms: is a regulation of circadian sleep/wake cycle, wakefulness; is a positive regulation of circadian rhythm; is a positive regulation of behavior
Regulates: positively regulates circadian sleep/wake cycle, wakefulness
Aspect: biological process
Evidence codes: IEA electronic annotation

Genes annotated directly (1):
- NLGN1 (neuroligin 1): involved in, IEA
